Transcription factor: TSHZ3 (teashirt zinc finger homeobox 3)
Species: Homo sapiens
Database: ChEA3 tissue library, ovary
Content: genes co-expressed with the factor in samples of this tissue

Co-expressed genes (300):
DIAPH2, ARHGEF19, IGFBP5, RCN3, EVC, AEBP1, COL5A3, TGFB3, ZNF589, ANKRD36B, NAV1, ZNF521, TENM4, PATZ1, ANGPTL2, ZSCAN20, ADGRB1, DNAJB12, RBM5, IGLV1-36, TBX5, THBS2, PRORY, ARHGAP22, NUTM2B,
CDH11, RPL6P27, TLK2, IGIP, RUNX1T1, YPEL2, MARCHF2, RP11-12A20.4, RP11-584P21.4, N4BP2L2, SEMA5A, RP11-573M3.3, RP11-1H8.4, RP11-20I20.1, IRGQ, LRRC15, RP11-426L16.10, NUTM2G, SIRPAP1, TSPAN19, MMP2, IGKV3-7, ZSCAN5DP, UGT2A1, ZDHHC22,
GABRA6, HTRA1, HNRNPA3P1, RP11-473O4.1, VEGFA, TRIOBP, PNRC2P1, RP11-9L18.2, CSNK1E, KLHDC1, COLEC12, LETM1P2, AC073610.5, FNDC1, RP11-646E18.3, LAMA4, RP11-252I14.1, SMARCA2, AC016734.2, C1orf216, SAP18P2, CTD-3105H18.16, DACT1, TRIM24, PDGFRB,
ZNF469, RP11-336N8.2, PRICKLE2, RP11-87O11.1, ITGA11, ST8SIA5, RPS7P12, LTBP2, SLAMF9, CACNA1C, HNRNPDLP2, ACTL7B, IGHV3OR16-15, AC007064.22, SLC19A4P, AC108059.4, ZNF483, FDPSP4, RGS17P1, PHF5AP1, RP11-158D2.1, CREB3L1, RP11-262M14.2, RP11-419M24.1, OR4A11P,
DNAJC19P8, CDCA4P1, HSPE1P27, TAF9BP2, RP11-6B6.3, TPM3P7, RPLP2P1, RP1-308E4.1, SFR1P1, OR5P4P, EBAG9P1, CTA-326K9.1, DEFB132, RP11-460B17.1, ANKRD36P1, NKTR, UCN2, GFPT2, RP11-609L23.2, PHLDB1, RPL12P21, COMP, RP11-679I18.4, SETP7, GOLGA2P4,
ARL5AP4, CBX5P1, CD8B2, AC002075.4, RP11-162O14.1, RP11-162O14.2, CICP2, RP11-69H7.4, PDP2, RPS27P29, MIX23P5, RP11-179A10.2, RP11-393I2.2, KCTD7, RPL29P12, LOC100421166, KRTAP5-4, COL16A1, UBE2L4, INO80C, NOL4L, GOLIM4, XKR3, VN2R3P, TRBV5-6,
AC002310.10, YPEL5P1, RP5-849H19.2, RP11-341D18.5, RP11-123N4.4, AP004290.1, SFRP4, RP11-534L20.4, PCDHB9, RPL23AP80, ST3GAL3, DRC4, VDAC1P3, AC093106.6, ZC3H4, HMGB3P9, KIF26B, ZNF70, THY1, SERPINB13, DCAF5, TMEM26, KRT8P3, SPSB1, OR4N1P,
AP000563.2, KRT17P2, WASF1P1, RP11-417N10.5, ANKRD26P2, RAD1P1, SUPT3H, PLEKHA3, RP11-247I13.3, OR2V1, AP000349.1, AP000349.2, CTD-2562G15.2, SCUBE2, RP11-24M17.5, UBL5P4, AC006499.1, RP11-543B16.2, PGAM1P13, RP11-507M3.1, RPL32P34, RP11-433C9.3, DNM1P51, CYP4F30P, GBP1P1,
AC004062.2, RP11-326L9.2, MGAT4EP, RP11-365F18.3, FUNDC2P4, FRG2MP, LOXL1, CTC-320C6.1, CTD-2535P7.1, FRMD4A, CTD-2535L24.2, GOLGA2P9, RP11-231C18.3, SMARCB1, AC005086.2, PAQR7, RP5-937E21.8, RP11-1166P10.8, NUTM2A, TUBBP9, XX-FW81066F1.2, FRG2DP, RP11-65J3.6, SLC4A1APP1, GIMAP7,
PRSS48, RP11-101E3.5, NUAK1, GSTT4, ELL, GAS7, RP11-813B8.1, CNBD2, RP4-566D2.1, RP11-255B23.1, RPEP4, AC011290.5, DIP2C, CNGA2, CTD-2522E6.4, KNOP1P2, NPM1P30, RP4-777O23.3, ADAMTS14, KCNA6, RP5-961K14.2, RP11-190G13.4, MTERF4, SYMPK, RP11-397J20.1,
RP4-614C10.1, AC015688.3, SLAMF7, HNRNPA1P5, RP11-30L15.4, FBXL7, CRYBA1, DASS-23B5.1, RALGPS2, IGHV3OR16-10, OGFOD1P1, RP11-173G21.1, OAZ1, RP11-34P13.16, AC092570.3, FMNL3, SMPD4P1, RPL32P9, LRP1, PLCL1, AC090945.1, UNC93B5, CTD-2574D22.6, DRC7, ACCS,
PDLIM3, CHSY3, SLC39A12, GPRASP1, RP11-692M12.5, ADAM12, SMARCC2, SMTN, RP11-305B6.1, RAB6C, ZAR1L, ELN, RGS6, SBF1P1, MN1, ZRSR2, UNC93B6, MRGPRF, TBC1D25, OLFML3, DNM1P47, NRBF2P3, AHI1, ACRBP, RPL5P24
